# protein targeting to ER

Organism: Drosophila melanogaster
Source: Gene Ontology annotations
Aspect: biological process
Evidence codes: IBA biological aspect of ancestor; IEA electronic annotation; ISS sequence or structural similarity

The process of directing proteins towards the endoplasmic reticulum (ER) using signals contained within the protein. One common mechanism uses a 16- to 30-residue signal sequence, typically located at the N-terminus of the protein and containing positively charged amino acids followed by a continuous stretch of hydrophobic residues, which directs the ribosome to the ER membrane and initiates transport of the growing polypeptide across the ER membrane.

Genes annotated directly (2):
- Srp54k (Signal recognition particle 54k): involved in, IEA
- SrpRbeta (Signal recognition particle receptor beta): involved in, ISS; IBA

Genes annotated directly: involved in, IBA (6):
Spase25, Spase12, CG12795, SrpRalpha, Spase22-23, CG30094

Further genes annotated to more specific terms (20):
Sil1 7SLRNA:CR42652 CG5885 Srp68 Srp72 Sec61beta Srp19 Sec61gamma CG13426 Sec63 CG8860 Sec61alpha Srp14 7SLRNA:CR32864 Sec71 CG7215 Srp9 Trp1 TRAM Sgt

Identifier: GO:0045047
Synonyms: protein targeting to endoplasmic reticulum; protein-endoplasmic reticulum targeting; protein-ER targeting
Parent terms: is a protein targeting; is a establishment of protein localization to endoplasmic reticulum
Child terms with annotated genes: SRP-dependent cotranslational protein targeting to membrane (18); post-translational protein targeting to endoplasmic reticulum membrane (10)
